# small gtpase regulator activity

Organism: Homo sapiens
Source: Harmonizome dataset GO Molecular Function Annotations
Set type: molecular function
Association: gene-molecular function associations from curated gene annotations
Measurement: association by literature curation

Modulates the rate of GTP hydrolysis by a small monomeric GTPase. (Gene Ontology, GO_0005083)

Genes (11):
- GPSM3 (G protein signaling modulator 3)
- SH3BP4 (SH3 domain binding protein 4)
- GPSM1 (G protein signaling modulator 1)
- ITGB1BP1 (integrin subunit beta 1 binding protein 1)
- GDI2 (GDP dissociation inhibitor 2)
- ARHGDIB (Rho GDP dissociation inhibitor beta)
- RANBP1 (RAN binding protein 1)
- GDI1 (GDP dissociation inhibitor 1)
- ARHGDIA (Rho GDP dissociation inhibitor alpha)
- ARHGDIG (Rho GDP dissociation inhibitor gamma)
- RGS14 (regulator of G protein signaling 14)

Link: http://amigo.geneontology.org/amigo/term/GO:0005083
